# ZNF334 (zinc finger protein 334)

Organism: Homo sapiens
Source: ChEA3 tissue library, upper GI
Content: genes co-expressed with the factor in samples of this tissue

Co-expressed genes (300):
AC092638.2, FDX1P1, OR5T3, RP11-560B16.5, RPL9P3, OR2AL1P, RPL7P33, ADM5, OFCC1, ZNF563, TCF21, NAT2, MTAPP1, OGG1, TMEM100, COMMD6, RP11-140L24.3, PGBD1, C2orf66, KCNC1, CYP17A1, GOLGA6A, PAIP2B, FRA10AC1, FUNDC1,
ILKAP, EPHX4, PRAP1, INVS, RP11-468E2.2, RFESD, ARMH3, SPSB3, PDE11A, ZNF165, RP11-270C12.3, FABP5P2, CTD-2550O8.7, ZNF132, OR8S1, RP11-401E5.2, NPTXR, F10, TMEM64, EEF1GP8, AK8, CDC42EP5, NDST4, CXADRP3, PIGHP1,
OLA1P2, AP000361.2, FUT1, SEPTIN12, SUPT20HL1, UBE2V2, MTCO3P21, RGS7, ABHD14A-ACY1, RPL7AP34, LRRC27, RP11-106J23.1, RPS3AP12, UBXN7, RPS2P24, ZFX, SMIM13, IHO1, RECK, SAXO5, FOXN4, AIPL1, VAMP4, CTD-2651B20.2, CTD-2666L21.1,
RP5-1028K7.3, ZNF599, ZSCAN32, RP11-64K7.1, PLSCR4, LUM, ELOCP3, RP11-56H16.1, RP3-406A7.3, AC090960.1, RP11-16E23.4, C10orf143, RP11-347H15.5, NIPSNAP3B, NDUFB4P11, KLHL12, RIMKLBP2, JMJD6, AC010468.1, PRR11, MRPS28, GUCY2F, TBC1D3I, RP11-57C19.2, MEX3B,
COA1, TENM3, VEGFC, CLCF1, TIRAP, MTND1P8, CMPK2, RP11-366M4.2, DECR1, POGLUT2, IMMP1LP1, DGCR6, TBX2, RGR, G6PC1, MUSK, ZNF227, ACOT13, SLITRK6, TUBB4AP1, GPC3, SPRY4, IGDCC4, UNC93B6, TASL,
FBLIM1, SURF2, TSC22D1, FANCL, IL27, LMO4, HNRNPDL, MIA, CLEC12B, RP11-91I11.1, RP11-268I9.1, PLGLB1, FAU, FILIP1, HMGB1P31, DEMA1, RPL5P11, FOLH1, SNRPN, ANKRD26P1, TOMM22P5, GATD1, DHX57, ARMCX5, SMARCE1P2,
RPL5P14, PHYHD1, MMP2, RPL7AP31, CNOT6, RP4-800M22.1, PCCB, RP11-254B13.4, XKR7, EME2, PECR, RP11-572F4.1, BEND4, FBXL9P, WNT2, ZRANB3, ZNF417, TEX56P, RPL23AP23, LRRC37A9P, LPAR1, FAM78B, SPON2, CCNB3, AC092933.3,
NACA4P, SV2B, HLA-DRB6, TENT5A, MFAP4, PLCZ1, SHCBP1L, AC005086.2, PIK3C3, MYB, SERPINE2, CCDC102A, CNTN5, PUS3, TDRD12, RP11-734J24.1, FBXO4, TMSB10P2, TTC9B, TBR1, SAMTOR, POU3F4, HAPLN4, C1QTNF5, RAD51AP2,
TMEM9, GABRG3, CABP7, RP11-133K1.1, MED4, RHBDD3, MNX1, VCAM1, SAXO2, LMF1, PIERCE2, POLR1G, ICAM3, C11orf98, DCAF4L1, CDKN1B, CCDC152, HIC1, RSL24D1, RPL14, HAUS1, RP11-346I3.2, AC013404.1, RP11-61L23.2, MLH3,
RP11-385D13.1, OR2A20P, SARDH, ZNF518B, ATAT1, RP11-615I16.1, RPL7, FAS, NPRL2, PIGP, MYL10, PCMTD2, ALG6, ELAC1, ATXN1, RP11-20I20.1, DCAF15, ZNF253, NDUFA2, RGPD1, MORF4, RPL4P6, RPS27P29, RPS24, CA6,
CCNG2, RPL34P17, CYS1, AC018892.9, GKAP1, CUL5, ZNF180, MAPK7, ST20-MTHFS, LRTM3, ATG4B, PCDH18, TEAD3, ZCRB1, RP5-1174J21.2, GS1-111G14.1, SLC6A16, RPL3P4, UBA52P5, EEF1B2P7, TMEM126B, SLCO1C1, CASK, SNCG, SHISA7,
ZPLD1, RHOQP1, RPS17, RP11-318C24.1, LRP1B, RPL27, RP11-318K12.1, RP3-486D24.1, ZNHIT6, CH17-125A10.1, CLCN3P1, CSRNP3, PPFIA3, ACBD3, AGXT, RNF216P1, RP11-77K12.7, TTBK1, AGAP4, KCNA7, SLC25A46, MIER2, DGKB, RP5-827C21.1, AC073055.2
